Disease: developmental and epileptic encephalopathy 96
Species: Rattus norvegicus
Database: Rat Genome Database disease ontology annotations
Description: A developmental and epileptic encephalopathy characterized by onset of seizures in the first days or weeks of life that has material basis in heterozygous mutation in the NSF gene on chromosome 17q21.
Identifier: DOID:0070377
Synonyms: DEE96
Parent terms: is a autosomal dominant disease; is a developmental and epileptic encephalopathy
Evidence codes: ISO sequence orthology

Genes annotated directly (1):
- Nsf (N-ethylmaleimide sensitive factor, vesicle fusing ATPase): ISO from OMIM
